Organism: Mus musculus
Source: miEAA, NPInter mature

microRNAs (20):
mmu-miR-106a-5p mmu-miR-106b-3p mmu-miR-125a-3p mmu-miR-130a-3p mmu-miR-130b-3p mmu-miR-17-3p mmu-miR-1983 mmu-miR-19a-3p mmu-miR-19b-3p mmu-miR-202-3p mmu-miR-20a-3p mmu-miR-20b-3p mmu-miR-291b-3p mmu-miR-301a-3p mmu-miR-301b-3p mmu-miR-409-3p mmu-miR-412-3p mmu-miR-703 mmu-miR-721 mmu-miR-93-3p

microRNA set: Cyyr1
